# regulation of mRNA export from nucleus (GO:0010793)

Organism: Homo sapiens
Source: miEAA, GO Annotations indirect mature

microRNAs (79):
hsa-let-7b-5p, hsa-miR-106b-5p, hsa-miR-10a-5p, hsa-miR-1180-3p, hsa-miR-124-3p, hsa-miR-125b-5p, hsa-miR-1260b, hsa-miR-1285-3p, hsa-miR-1289, hsa-miR-149-5p, hsa-miR-16-5p, hsa-miR-186-5p, hsa-miR-193b-3p, hsa-miR-199a-5p, hsa-miR-199b-5p, hsa-miR-205-3p, hsa-miR-21-5p, hsa-miR-218-5p, hsa-miR-224-5p, hsa-miR-26a-5p, hsa-miR-30a-3p, hsa-miR-30d-3p, hsa-miR-30e-3p, hsa-miR-31-5p, hsa-miR-3187-5p,
hsa-miR-3198, hsa-miR-33a-3p, hsa-miR-3658, hsa-miR-3663-3p, hsa-miR-3667-5p, hsa-miR-369-3p, hsa-miR-370-5p, hsa-miR-374a-5p, hsa-miR-374b-5p, hsa-miR-375-3p, hsa-miR-378a-5p, hsa-miR-378g, hsa-miR-4294, hsa-miR-4307, hsa-miR-4309, hsa-miR-4314, hsa-miR-4328, hsa-miR-4428, hsa-miR-4476, hsa-miR-4486, hsa-miR-4533, hsa-miR-4723-5p, hsa-miR-4726-3p, hsa-miR-4760-3p, hsa-miR-5189-5p,
hsa-miR-5192, hsa-miR-526b-3p, hsa-miR-548c-3p, hsa-miR-5584-3p, hsa-miR-5692b, hsa-miR-5692c, hsa-miR-5696, hsa-miR-5698, hsa-miR-5702, hsa-miR-579-3p, hsa-miR-599, hsa-miR-612, hsa-miR-615-3p, hsa-miR-6500-3p, hsa-miR-652-3p, hsa-miR-664a-3p, hsa-miR-664b-3p, hsa-miR-668-3p, hsa-miR-6721-5p, hsa-miR-6825-5p, hsa-miR-6844, hsa-miR-6860, hsa-miR-6870-5p, hsa-miR-6876-5p, hsa-miR-7106-5p,
hsa-miR-7111-5p, hsa-miR-766-5p, hsa-miR-8081, hsa-miR-944
